GO term: adenylate cyclase binding
Species: Arabidopsis thaliana
Database: Gene Ontology annotations
Description: Binding to an adenylate cyclase.
Identifier: GO:0008179
Synonyms: adenylyl cyclase binding
Parent terms: is a enzyme binding
Aspect: molecular function
Evidence codes: IBA biological aspect of ancestor

Genes annotated directly (1):
- CAP1 (cyclase associated protein 1): enables, IBA
